protein C inhibitor-TMPRSS7 complex
Rattus norvegicus, Gene Ontology annotations

A heterodimeric protein complex that contains protein C inhibitor (SERPINA5) and transmembrane protease serine 7 (TMPRSS7); formation of the complex inhibits the serine protease activity of transmembrane protease serine 7.

Identifier: GO:0036024
Synonyms: PCI-TMPRSS7 complex; plasma serine protease inhibitor-TMPRSS7 complex; protein C inhibitor-matriptase-3 complex; protein C inhibitor-transmembrane protease serine 7 complex; serpin A5-TMPRSS7 complex; SERPINA5-TMPRSS7 complex
Parent terms: is a serine protease inhibitor complex
Aspect: cellular component
Evidence codes: ISO sequence orthology

Genes annotated directly (1):
- Serpina5 (serpin family A member 5): part of, ISO
